wart
Homo sapiens, Harmonizome dataset TISSUES Text-mining Tissue Protein Expression Evidence Scores

A horny projection on the skin usually of the extremities produced by proliferation of the skin papillae and caused by a papillomavirus. (BRENDA Tissue and Enzyme Source Ontology, BTO_0001859)

Set type: tissue
Association: protein-tissue associations from automated text-mining of biomedical literature
Measurement: association by text-mining

Genes (61):
- MORF4 (mortality factor 4 (pseudogene))
- TSEN2 (tRNA splicing endonuclease subunit 2)
- LATS1 (large tumor suppressor kinase 1)
- GP5 (glycoprotein V platelet)
- PMF1 (polyamine modulated factor 1)
- CDK18 (cyclin dependent kinase 18)
- CD4 (CD4 molecule)
- PCDH1 (protocadherin 1)
- ANXA11 (annexin A11)
- IVL (involucrin)
- IKBKG (inhibitor of nuclear factor kappa B kinase regulatory subunit gamma)
- PPP1R14A (protein phosphatase 1 regulatory inhibitor subunit 14A)
- AHNAK (AHNAK nucleoprotein)
- FZD3 (frizzled class receptor 3)
- IFNA1 (interferon alpha 1)
- MIRLET7C (microRNA let-7c)
- TEAD2 (TEA domain transcription factor 2)
- MID2 (midline 2)
- PCNA (proliferating cell nuclear antigen)
- BRD4 (bromodomain containing 4)
- PIAS1 (protein inhibitor of activated STAT 1)
- TP53 (tumor protein p53)
- USP9X (ubiquitin specific peptidase 9 X-linked)
- FLG (filaggrin)
- WNT2B (Wnt family member 2B)
- ANXA6 (annexin A6)
- SLC30A1 (solute carrier family 30 member 1)
- MLANA (melan-A)
- IRF2 (interferon regulatory factor 2)
- ADCY10 (adenylate cyclase 10)
- PPARGC1B (PPARG coactivator 1 beta)
- IL12B (interleukin 12B)
- B3GAT1 (beta-1,3-glucuronyltransferase 1)
- NELFCD (negative elongation factor complex member C/D)
- KITLG (KIT ligand)
- HTN3 (histatin 3)
- UBA52 (ubiquitin A-52 residue ribosomal protein fusion product 1)
- S100A6 (S100 calcium binding protein A6)
- RPTOR (regulatory associated protein of MTOR complex 1)
- COL17A1 (collagen type XVII alpha 1 chain)
- MCM7 (minichromosome maintenance complex component 7)
- CEACAM6 (CEA cell adhesion molecule 6)
- FDPS (farnesyl diphosphate synthase)
- GP6 (glycoprotein VI platelet)
- ENPP2 (ectonucleotide pyrophosphatase/phosphodiesterase 2)
- IFNB1 (interferon beta 1)
- HMBS (hydroxymethylbilane synthase)
- ARHGEF1 (Rho guanine nucleotide exchange factor 1)
- TCHH (trichohyalin)
- MUC4 (mucin 4, cell surface associated)
- MPIG6B (megakaryocyte and platelet inhibitory receptor G6b)
- NOTCH2NLA (notch 2 N-terminal like A)
- NCAM1 (neural cell adhesion molecule 1)
- NOTCH2 (notch receptor 2)
- CDH1 (cadherin 1)
- CCL22 (C-C motif chemokine ligand 22)
- CD79A (CD79a molecule)
- GATA2 (GATA binding protein 2)
- HLA-E (major histocompatibility complex, class I, E)
- EGFR (epidermal growth factor receptor)
- CCL17 (C-C motif chemokine ligand 17)
